GO term: positive regulation of cilium assembly
Species: Macaca mulatta
Database: Gene Ontology annotations
Description: Any process that activates or increases the frequency, rate or extent of the formation of a cilium.
Identifier: GO:0045724
Synonyms: up regulation of cilium assembly; up-regulation of cilium assembly; upregulation of cilium assembly
Parent terms: is a positive regulation of plasma membrane bounded cell projection assembly; is a regulation of cilium assembly; is a positive regulation of organelle assembly
Regulates: positively regulates cilium assembly
Child terms with annotated genes: positive regulation of non-motile cilium assembly (3); positive regulation of motile cilium assembly (1)
Aspect: biological process
Evidence codes: IBA biological aspect of ancestor; IEA electronic annotation

Genes annotated directly: involved in, IEA (18):
ARHGAP35, CCDC88A, CCP110, CEP120, CROCC, CUL3, FUZ, GSK3B, IFT20, IFT88, KCTD10, MARK4, MNS1, RAB11FIP3, RABL3, RBX1, SAXO1, TMEM216

Genes annotated directly: involved in, IBA; IEA (4):
- KCTD17 (potassium channel tetramerization domain containing 17)
- ENTR1 (endosome associated trafficking regulator 1)
- TAPT1 (transmembrane anterior posterior transformation 1)
- PPP1R35 (protein phosphatase 1 regulatory subunit 35)

Further genes annotated to more specific terms (4):
- SEPTIN9 (septin 9)
- ZMYND10 (zinc finger MYND-type containing 10)
- CEP135 (centrosomal protein 135)
- SEPTIN7 (septin 7)
